Organism: Homo sapiens
Source: Probes & Drugs

Targets (9):
- PARP1 (poly(ADP-ribose) polymerase 1): inhibitor; cellular pActivity 8.23; drug target
- PARP10 (poly(ADP-ribose) polymerase family member 10): biochemical pActivity 5.17
- PARP12 (poly(ADP-ribose) polymerase family member 12): biochemical pActivity 4.23
- PARP14 (poly(ADP-ribose) polymerase family member 14): biochemical pActivity 4.05
- PARP2 (poly(ADP-ribose) polymerase 2): inhibitor; biochemical pActivity 8.25
- PARP3 (poly(ADP-ribose) polymerase family member 3): biochemical pActivity 5.69
- PARP4 (poly(ADP-ribose) polymerase family member 4): biochemical pActivity 6.22
- TNKS (tankyrase): biochemical pActivity 4.97
- TNKS2 (tankyrase 2): biochemical pActivity 4.62

Compound: VELIPARIB
